Disease: Necrosis
Species: Mus musculus
Database: Rat Genome Database disease ontology annotations
Description: The pathological process occurring in cells that are dying from irreparable injuries. It is caused by the progressive, uncontrolled action of degradative ENZYMES, leading to MITOCHONDRIAL SWELLING, nuclear flocculation, and cell lysis. It is distinct it from APOPTOSIS, which is a normal, regulated cellular process.
Identifier: DOID:9005749
Synonyms: Necroses
Parent terms: is a Pathologic Processes
Child terms with annotated genes: osteonecrosis (30); gangrene (1); Infarction (5)
Evidence codes: EXP inferred from experiment; ISO sequence orthology

Genes annotated directly (64):
- Il17a (interleukin 17A): ISO from CTD PMID:24949944
- Ccn2 (cellular communication network factor 2): ISO PMID:19395590
- Il6 (interleukin 6): ISO from CTD PMID:7608651
- Abcc8 (ATP-binding cassette, sub-family C member 8): ISO PMID:17657312
- Cast (calpastatin): ISO from CTD PMID:17323976
- Nos2 (nitric oxide synthase 2, inducible): ISO from CTD PMID:10620138
- Cd40lg (CD40 ligand): ISO from CTD PMID:22295117
- Bcl2 (B cell leukemia/lymphoma 2): ISO from CTD PMID:11781163
- Tbxa2r (thromboxane A2 receptor): ISO from CTD PMID:22206755
- Gapdh (glyceraldehyde-3-phosphate dehydrogenase): ISO from CTD PMID:25725130
- Rbp4 (retinol binding protein 4, plasma): ISO from CTD PMID:22061828
- Sod2 (superoxide dismutase 2, mitochondrial): ISO from CTD PMID:19293248
- Nr1h4 (nuclear receptor subfamily 1, group H, member 4): ISO from CTD PMID:30996006
- Mycn (Mycn proto-oncogene, bHLH transcription factor): ISO from CTD PMID:21214410
- Fas (Fas cell surface death receptor): ISO from CTD PMID:15664267
- Gstp1 (glutathione S-transferase, pi 1): ISO from CTD PMID:14710442
- Agt (angiotensinogen): ISO from CTD PMID:12606818
- Fabp3 (fatty acid binding protein 3, muscle and heart): ISO from CTD PMID:18308699
- Sod3 (superoxide dismutase 3, extracellular): ISO from CTD PMID:11529661
- Epo (erythropoietin): treatment, ISO PMID:22924373
- Sod1 (superoxide dismutase 1, soluble): ISO from CTD PMID:9548797
- Fgf2 (fibroblast growth factor 2): treatment, ISO PMID:22924373
- Fasl (Fas ligand): EXP from CTD PMID:15664267
- Cdc42 (cell division cycle 42): ISO from CTD PMID:19430526
- Mthfr (methylenetetrahydrofolate reductase): ISO from CTD PMID:14723717
- Il1rn (interleukin 1 receptor antagonist): ISO from CTD PMID:1838896
- Atf4 (activating transcription factor 4): ISO from CTD PMID:14604972
- Puf60 (poly-U binding splicing factor 60): ISO from CTD PMID:21435101
- Cat (catalase): ISO from CTD PMID:17309078
- Fgf15 (fibroblast growth factor 15): EXP from CTD PMID:24699334
- Dmd (dystrophin, muscular dystrophy): ISO from CTD PMID:22795790
- Cyp2e1 (cytochrome P450, family 2, subfamily e, polypeptide 1): ISO from CTD PMID:12086689
- Ctf1 (cardiotrophin 1): ISO from CTD PMID:23335628
- Mgmt (O-6-methylguanine-DNA methyltransferase): ISO from CTD PMID:21619552
- Atg7 (autophagy related 7): ISO from CTD PMID:21081844
- Atg5 (autophagy related 5): ISO from CTD PMID:20578144
- Angpt2 (angiopoietin 2): ISO PMID:15135347
- Prnp (prion protein): ISO from CTD PMID:18547651
- Gatm (glycine amidinotransferase (L-arginine:glycine amidinotransferase)): ISO from CTD PMID:22061828
- Tnf (tumor necrosis factor): ISO from CTD PMID:10631206
- Havcr1 (hepatitis A virus cellular receptor 1): ISO from CTD PMID:24880025
- Pomc (pro-opiomelanocortin-alpha): ISO from CTD PMID:7608651
- Krt18 (keratin 18): ISO from CTD PMID:19783637
- Arg2 (arginase type II): ISO from CTD PMID:23424623
- Lpl (lipoprotein lipase): ISO from CTD PMID:10533957
- Tnnt2 (troponin T2, cardiac): ISO from CTD PMID:17848144
- Bcr (BCR activator of RhoGEF and GTPase): ISO from CTD PMID:23211037
- App (amyloid beta precursor protein): ISO from CTD PMID:21839817
- Set (SET nuclear proto-oncogene): ISO from CTD PMID:24555657
- Dpp7 (dipeptidylpeptidase 7): ISO from CTD PMID:16725115
- Lgals3 (lectin, galactose binding, soluble 3): ISO from CTD PMID:22461450
- Mir192 (microRNA 192): ISO from CTD PMID:24880025
- Il1b (interleukin 1 beta): ISO from CTD PMID:10631206
- Ahr (aryl-hydrocarbon receptor): ISO from CTD PMID:25831079
- Nfe2l2 (nuclear factor, erythroid derived 2, like 2): ISO from CTD PMID:24813929
- Ifng (interferon gamma): ISO from CTD PMID:10903806
- Ctsb (cathepsin B): ISO from CTD PMID:22287159
- Aifm1 (apoptosis-inducing factor, mitochondrion-associated 1): ISO from CTD PMID:16532269
- Hmgb1 (high mobility group box 1): ISO from CTD PMID:19783637
- Ins1 (insulin I): EXP from CTD PMID:9826672
- Slc31a1 (solute carrier family 31, member 1): ISO from CTD PMID:19144690
- Sparc (secreted acidic cysteine rich glycoprotein): ISO from CTD PMID:23408952
- Rdh13 (retinol dehydrogenase 13 (all-trans and 9-cis)): ISO from CTD PMID:27865848
- Mettl14 (methyltransferase 14, N6-adenosine-methyltransferase subunit): ISO from CTD PMID:34648132

Further genes annotated to more specific terms (33):
- Gstm1 (glutathione S-transferase, mu 1)
- Plat (plasminogen activator, tissue)
- Runx2 (runt related transcription factor 2)
- Trpv4 (transient receptor potential cation channel, subfamily V, member 4)
- Nos3 (nitric oxide synthase 3, endothelial cell)
- Vwf (Von Willebrand factor)
- Gnas (GNAS complex locus)
- Prl (prolactin)
- Hif1a (hypoxia inducible factor 1, alpha subunit)
- Il23r (interleukin 23 receptor)
- Col1a1 (collagen, type I, alpha 1)
- Cul4b (cullin 4B)
- F5 (coagulation factor V)
- Lrp5 (low density lipoprotein receptor-related protein 5)
- Epas1 (endothelial PAS domain protein 1)
- Gstt1 (glutathione S-transferase, theta 1)
- Abcb1a (ATP-binding cassette, sub-family B member 1A)
- Proc (protein C)
- Col2a1 (collagen, type II, alpha 1)
- Mir23a (microRNA 23a)
- F2 (coagulation factor II)
- Mia (MIA SH3 domain containing)
- Serpinc1 (serine (or cysteine) peptidase inhibitor, clade C (antithrombin), member 1)
- Tmem208 (transmembrane protein 208)
- Agxt (alanine-glyoxylate aminotransferase)
- Mmp2 (matrix metallopeptidase 2)
- Plg (plasminogen)
- A2m (alpha-2-macroglobulin)
- Csf3 (colony stimulating factor 3 (granulocyte))
- Nek9 (NIMA (never in mitosis gene a)-related expressed kinase 9)
- Tfpi (tissue factor pathway inhibitor)
- Polr2a (polymerase (RNA) II (DNA directed) polypeptide A)
- Anxa2 (annexin A2)
